FACIAL MORPHOLOGY
Homo sapiens, Enrichr library GWAS Catalog 2025

Set type: genes mapped to variants associated with a trait
Resource: https://www.ebi.ac.uk/gwas

Genes (30):
- PAX3 (paired box 3)
- RPE65 (retinoid isomerohydrolase RPE65)
- RPGRIP1L (RPGRIP1 like)
- INTU (inturned planar cell polarity protein)
- SUPV3L1 (Suv3 like RNA helicase)
- ZNF397 (zinc finger protein 397)
- CMSS1 (cms1 ribosomal small subunit homolog)
- ROR2 (ROR family WNT receptor 2)
- SFRP2 (secreted frizzled related protein 2)
- WDR35 (WD repeat domain 35)
- LNPK (lunapark, ER junction formation factor)
- CSMD1 (CUB and Sushi multiple domains 1)
- TBX3 (T-box transcription factor 3)
- KIF6 (kinesin family member 6)
- LRRTM4 (leucine rich repeat transmembrane neuronal 4)
- PAX1 (paired box 1)
- RNF144B (ring finger protein 144B)
- MAPRE2 (microtubule associated protein RP/EB family member 2)
- PEX14 (peroxisomal biogenesis factor 14)
- CASZ1 (castor zinc finger 1)
- SALL1 (spalt like transcription factor 1)
- ARHGEF19 (Rho guanine nucleotide exchange factor 19)
- OSR1 (odd-skipped related transcription factor 1)
- FTO (FTO alpha-ketoglutarate dependent dioxygenase)
- PIK3C2B (phosphatidylinositol-4-phosphate 3-kinase catalytic subunit type 2 beta)
- DEPDC1 (DEP domain containing 1)
- SOX9 (SRY-box transcription factor 9)
- TBX15 (T-box transcription factor 15)
- EPAS1 (endothelial PAS domain protein 1)
- DCAF4L2 (DDB1 and CUL4 associated factor 4 like 2)
